Kinase: PRKCZ (protein kinase C zeta)
Species: Homo sapiens
Database: KEA3, PIPs library
Content: binding partners predicted by PIPs

Interacting proteins (89):
BCAR1, BRAF, CALM2, CAMK1, CASP3, CASP8, CBL, CDC25A, CDC42, CDK13, CHRM2, CHUK, CREBBP, CRIP2, CSF1R, DSTN, DUSP1, DUSP10, DUSP16, DUSP2, DUSP4, DUSP6, DYRK3, EFNA1, EFNA3,
EFNB2, EFNB3, EGFR, FBXO4, FLT1, FYN, GAPDH, GNA12, GNAT1, GRAP, GRIN2A, GSK3A, HSF1, HSP90AA1, IKBKB, INSR, ITGB7, JAK2, JUN, KDR, KIT, MAP2K1, MAP2K2, MAPK3, MARK2,
MARK4, MKNK1, NFKBIA, NRAS, PARD3, PARD6A, PARD6G, PDGFRB, PLCB1, PLCB3, PRKCA, PRKCE, PRKCG, PRKCI, RAC1, RAF1, RANBP1, RANBP3, RAP1B, RCC1, RGS16, RHOQ, RPS6KA2, RPS6KA3, SGK2,
SMAD2, SMAD3, STAT5A, STAT6, TGFBR1, TJP2, VAV1, VEGFD, WAS, XPO1, YWHAB, YWHAH, YWHAZ, ZAP70
